Organism: Homo sapiens
Source: Enrichr library lncHUB lncRNA Co-Expression
Set type: genes whose expression correlates most with the named gene across public RNA-seq samples
Resource: https://amp.pharm.mssm.edu/lnchub/

Genes (100):
- CMTM5 (CKLF like MARVEL transmembrane domain containing 5)
- PCDHGA10 (protocadherin gamma subfamily A, 10)
- LHFPL4 (LHFPL tetraspan subfamily member 4)
- LRRTM2 (leucine rich repeat transmembrane neuronal 2)
- EPHB1 (EPH receptor B1)
- ZDHHC22 (zDHHC palmitoyltransferase 22)
- MDGA2 (MAM domain containing glycosylphosphatidylinositol anchor 2)
- UST (uronyl 2-sulfotransferase)
- PCDHGC4 (protocadherin gamma subfamily C, 4)
- PCDHGC5 (protocadherin gamma subfamily C, 5)
- SMIM45 (small integral membrane protein 45)
- PCDHGA3 (protocadherin gamma subfamily A, 3)
- PCDHGA11 (protocadherin gamma subfamily A, 11)
- SCRT1 (scratch family transcriptional repressor 1)
- FAM13C (family with sequence similarity 13 member C)
- SOX8 (SRY-box transcription factor 8)
- GPR17 (G protein-coupled receptor 17)
- GRIK4 (glutamate ionotropic receptor kainate type subunit 4)
- UNC80 (unc-80 subunit of NALCN channel complex)
- ZNF488 (zinc finger protein 488)
- GRIK2 (glutamate ionotropic receptor kainate type subunit 2)
- VIPR2 (vasoactive intestinal peptide receptor 2)
- MTSS2 (MTSS I-BAR domain containing 2)
- CA10 (carbonic anhydrase 10 (inactive))
- SHD (Src homology 2 domain containing transforming protein D)
- GPR158 (G protein-coupled receptor 158)
- SMOC1 (SPARC related modular calcium binding 1)
- FXYD6 (FXYD domain containing ion transport regulator 6)
- SCG3 (secretogranin III)
- KIF21B (kinesin family member 21B)
- FAM181B (family with sequence similarity 181 member B)
- PCDHGA12 (protocadherin gamma subfamily A, 12)
- FCHSD2 (FCH and double SH3 domains 2)
- TLCD3B (TLC domain containing 3B)
- HIP1R (huntingtin interacting protein 1 related)
- DRP2 (dystrophin related protein 2)
- PCDHGA4 (protocadherin gamma subfamily A, 4)
- APC2 (APC regulator of Wnt signaling pathway 2)
- PHYHIPL (phytanoyl-CoA 2-hydroxylase interacting protein like)
- FYN (FYN proto-oncogene, Src family tyrosine kinase)
- KCNJ9 (potassium inwardly rectifying channel subfamily J member 9)
- PCDHGB2 (protocadherin gamma subfamily B, 2)
- RGR (retinal G protein coupled receptor)
- SMIM18 (small integral membrane protein 18)
- TNR (tenascin R)
- TRIM9 (tripartite motif containing 9)
- RNF112 (ring finger protein 112)
- PCDHGB7 (protocadherin gamma subfamily B, 7)
- PCDHGB1 (protocadherin gamma subfamily B, 1)
- BCAS1 (brain enriched myelin associated protein 1)
- DSCAM (DS cell adhesion molecule)
- PCDHGA1 (protocadherin gamma subfamily A, 1)
- ATCAY (ATCAY kinesin light chain interacting caytaxin)
- DSCAML1 (DS cell adhesion molecule like 1)
- TCF12 (transcription factor 12)
- TOX (thymocyte selection associated high mobility group box)
- GDAP1L1 (ganglioside induced differentiation associated protein 1 like 1)
- PCDHGB5 (protocadherin gamma subfamily B, 5)
- SOX6 (SRY-box transcription factor 6)
- CRB1 (crumbs cell polarity complex component 1)
- GRIA3 (glutamate ionotropic receptor AMPA type subunit 3)
- DNER (delta/notch like EGF repeat containing)
- GRIA4 (glutamate ionotropic receptor AMPA type subunit 4)
- LRRC4C (leucine rich repeat containing 4C)
- GPR37L1 (G protein-coupled receptor 37 like 1)
- GPR179 (G protein-coupled receptor 179)
- NEU4 (neuraminidase 4)
- OPHN1 (oligophrenin 1)
- MAP2 (microtubule associated protein 2)
- PCDHGA6 (protocadherin gamma subfamily A, 6)
- FAM184B (family with sequence similarity 184 member B)
- PCDHGA2 (protocadherin gamma subfamily A, 2)
- FAM110B (family with sequence similarity 110 member B)
- PHACTR3 (phosphatase and actin regulator 3)
- GALNT13 (polypeptide N-acetylgalactosaminyltransferase 13)
- PCDHGB4 (protocadherin gamma subfamily B, 4)
- PCDHGA5 (protocadherin gamma subfamily A, 5)
- MYO16 (myosin XVI)
- PID1 (phosphotyrosine interaction domain containing 1)
- SCN3A (sodium voltage-gated channel alpha subunit 3)
- FAM222A (family with sequence similarity 222 member A)
- TMEM132B (transmembrane protein 132B)
- TRIM67 (tripartite motif containing 67)
- ASIC4 (acid sensing ion channel subunit family member 4)
- DGKB (diacylglycerol kinase beta)
- FSD1 (fibronectin type III and SPRY domain containing 1)
- OLIG1 (oligodendrocyte transcription factor 1)
- NRXN2 (neurexin 2)
- PCDHGC3 (protocadherin gamma subfamily C, 3)
- CSMD3 (CUB and Sushi multiple domains 3)
- SCD5 (stearoyl-CoA desaturase 5)
- CACNG2 (calcium voltage-gated channel auxiliary subunit gamma 2)
- NLGN2 (neuroligin 2)
- RAP2A (RAP2A, member of RAS oncogene family)
- OLIG2 (oligodendrocyte transcription factor 2)
- FGF12 (fibroblast growth factor 12)
- SCN1A (sodium voltage-gated channel alpha subunit 1)
- LHFPL3 (LHFPL tetraspan subfamily member 3)
- TMPRSS5 (transmembrane serine protease 5)
- CARMIL3 (capping protein regulator and myosin 1 linker 3)

Gene set: LINC01602
